Cysteine and methionine metabolism
Mus musculus, Enrichr library KEGG 2019 Mouse

Set type: genes taking part in a curated pathway
Resource: https://www.kegg.jp/

Genes (50):
Kyat3, Mtap, Bcat2, Mdh1, Tst, Bhmt2, Mat2a, Kyat1, Amd2, Mpst, Dnmt3b, Cbs, Ldhb, Dnmt1, Il4i1, Gss, Adi1, Amd1, Sds, Srm, Ahcyl2, Mat1a, Cth, Cdo1, Gclm,
Apip, Mat2b, Enoph1, Ahcyl1, Lao1, Ahcyl, 4930438A08Rik, Ldhc, Got2, Ldhal6b, Mtr, Tat, Ahcy, Ldha, Il4i1b, Bcat1, Sms, Got1, Mri1, Mdh2, Gclc, Bhmt, Dnmt3a, Agxt2, Sdsl
